Organism: Homo sapiens
Source: Harmonizome dataset Rummagene Transcription Factor Associations 2026
Set type: transcription factor
Association: gene-transcription factor associations from automated text-mining of biomedical literature
Measurement: association by text-mining

Genes (22):
AXL BTNL9 CACNB4 CCR6 CLEC4F CORO2B CROCC2 DSC1 ENHO HRK HTR6 KRT5 LPL LYPD2 MICU3 NTN4 PCDH9 PPP1R17 RASSF6 SFTPD SLC4A10 ZDHHC11B

Gene set: PMC12146336-Data_Sheet_1.pdf-13-RHOXF1_RHOXF1
Study: PMC12146336
